# ZNF835 (zinc finger protein 835)

Organism: Homo sapiens
Source: ChEA3 tissue library, adipose
Content: genes co-expressed with the factor in samples of this tissue

Co-expressed genes (300):
NWD1, MYORG, RILPL2, WTIP, PATE4, SEC14L6, LIN28A, ABHD1, CFAP74, RPAP2, INO80C, NOPCHAP1, TTC34, KCNA7, ATXN3, MTRFR, UNC80, NPAP1, RILPL1, FGF13, CCDC30, FAM228B, BORCS8, AL023806.1, CCDC125,
ALOX12P2, C4BPB, ZNF670-ZNF695, FRK, SACK1F, GPR82, CYP3A5, AKR1B15, PDE6A, SLC2A11, MIPOL1, C12orf76, SLC27A5, LINC02898, FAM241A, HYPK, CYB5R5, CATSPERG, CCDC122, ADGRF1, RASEF, GADL1, PSMG4, PGM5P2, MYLK3,
HYKK, ANKLE1, RNFT2, KIAA1328, CMSS1, STK33, SLC6A20, ZNF713, KIF6, ATP10B, MCF2L2, RP11-455G16.1, PCDHB11, SLC35E3, NOS1, RP11-44D5.1, ADAMTSL3, TRIM73, ANKRD36BP2, CDH8, WDPCP, FSIP2, LRMDA, RP11-124L9.2, BCAS3,
ATP9B, GALR1, GRM6, TMEM236, INTU, KYNU, EYS, TNFRSF9, SPACA6, C2CD3, ACSM2A, MBD5, CTCFL, ZIK1P1, RDH16, AC073333.1, UGT1A1, SGSM1, SPINK9, GLB1L3, SPDYE16, KPNA5, NEDD4, SCN2B, ST8SIA5,
IYD, CEACAM22P, CEACAM8, RP11-58E21.1, RP11-452D2.2, SIGLEC8, GABPB2, CA5A, SPDYE3, RP11-188C12.2, ASTN2, CIMIP5, OLA1P3, RP11-10O17.1, MTCO3P39, BLOC1S6, BSND, LRRK1, ABCC9, SULT1B1, AP005901.1, MED9, MTND4P23, FAM193A, HUNK,
LDHAL6CP, ADGRD2, PLEKHD1, CTD-2311M21.2, PPP5D1P, TAF8, MPV17L, TCF23, HTN1, RP11-216M21.1, SPIRE2, HELB, ZNF665, WFDC1, RP11-386I23.1, UPB1, HTN3, FAM47E, RBM28, NBPF9, ZC3H11D, KANSL1, POU2AF1, ICOSLG, GYG2P1,
ZNF519, RP11-169L17.3, SHISA9, TMEM45A, OPHN1, ZKSCAN3, TEX9, POTEC, NIBAN3, HTRA4, KCNG4, FLACC1, NCMAP, C2orf81, MROH7, FTO, TBC1D8B, CCL28, AC008072.1, SLFN12L, CYB5R4, VPS13B, SH3GL1P1, OR7D2, ASB3,
CASP14, METTL21A, SFT2D2, ZNF585B, SMAD2, CYSLTR1, ZNF7, EPB41L4A, GOSR1, ACBD7, PCSK5, LRTOMT, ZNF556, ERVW-1, MAB21L3, TMEM116, CLN3, MAS1, MORC4, ABHD12B, CFAP54, HMGB1P39, ORC4, MOG, CYP2B6,
CFAP251, TBC1D32, DPY19L2P2, C15orf40, NPY6RP, RUNX1T1, SH2D3A, ZNF554, FBXL20, CFAP97D1, ATXN2, POU5F1B, MTCO1P1, REL, TMEM212, ALG11, FAM9B, MTND5P19, PTCHD1, USP17L2, ZNF814, CRX, CHP2, RP5-1000K24.2, UTS2B,
ZNF114, ZNF347, HHLA1, KIAA2012, C12orf60, HAP1, ACSBG1, STRC, KMT2A, PROM2, CYP4F8, PEX26, TCAF2, ANKRD36B, HAMP, TMEM182, POU6F2, EPPIN, NFIA, DRC8, RP11-9J18.1, B3GALT5, AL356289.1, FIRRM, GABRP,
C4orf36, ODF2L, FUT2, MRNIP, PDZD9, KLK2, MSANTD1, ZSCAN30, HEMK1, KIR3DX1, ZNF471, DOCK8-AS1, RP11-536C10.3, FAM135B, OPRD1, OR11A1, AGO3, RP1L1, CCDC144A, CCDC38, REXO1L1P, CAPS, PCDHA9, EFCAB12, ZFHX4,
IGHVII-30-43, RPS6KA5, CFAP92, LRRC57, CHST12, POLR2J3, RP11-231P20.2, ZNF774, BCAS4, TPH2, FAM227A, KCNJ6, OR7E94P, ZNF620, HHLA2, CSMD3, PINLYP, ZC3H12D, RPS6KL1, ZNF793, ATP6V0CP1, RP11-153I24.5, CNOT4, DCDC1, ZDHHC14
